Transcription factor: ZNF821 (zinc finger protein 821)
Species: Homo sapiens
Database: ChEA3 tissue library, skin
Content: genes co-expressed with the factor in samples of this tissue

Co-expressed genes (300):
PROCA1, ZNF628, U91328.2, KLHL25, HBQ1, CTD-3222D19.2, NPM1P14, MMP23B, RP11-15H20.2, DUX4L47, ABCF3, C2CD4B, HLA-DRB2, RP11-109L13.5, RAB28P1, RP11-15K19.2, GLYATL3, GSTA7P, ZBTB45, H2BP2, EFNB3, RP11-540D14.8, TEX22, GUCY2D, AHSP,
AC018755.16, DUSP15, MACROH2A2, SMARCB1, RP11-468E2.6, TMEM95, CTD-3105H18.16, ZNF646, LRRC45, TTBK1, GDI1, RP11-126O22.8, BAG6, AKAP8L, ZNF653, FBXL19, STRN4, CDC34, NDUFS7, LNP1, SUGP1, CYTH2, RAB3A, UST, HBM,
TGM6, DNAJB12, LSM14B, PARD6A, TMEM198, RP11-211G3.2, ARMC5, BRAT1, SETP5, SMARCD1, KRTAP20-2, MAEA, KDM4E, HOXD4, TRO, MAP2K2, ZNF837, MARCKSL1, SMR3B, LLGL1, DPYSL4, UNC119B, CCAR2, PRCC, RANBP1,
CPSF1, CYP2T3P, SF3A2, CTXN1, WRAP53, IL17B, CTB-50L17.10, TAB1, FAM171A2, NEURL4, YY1AP1, C19orf48P, SPINDOC, RCC1, CACFD1, CALM3, RANBP3, ZNF205, GNL1, NMT1, RAP2CP1, RP11-989E6.11, NYX, RAB1B, SP7,
ZNF687, CEP131, PBX2, CLASRP, ZNF777, MAPK7, LRRC4B, NCKIPSD, PTOV1, ZIC4, TMEM121B, U2AF2, DDRGK1, ZNF48, WDR6, BRSK1, RABL6, GTPBP1, RBM14-RBM4, RNF40, SLC7A10, AGPAT4, RALY, MARK4, RBM38,
CLPTM1, GFER, ATXN7L3, UBE2I, CKB, GTF3C2, BRSK2, MED24, PPP5C, GNAS, CDK16, NUTM2HP, ZNF316, DCAF15, ADCY6, FKBP8, SNRNP70, PIAS4, WDTC1, CSNK1G2, CIC, GSK3A, PSKH1, PRDM12, LEMD2,
CLDND2, GTPBP6, UBAP2L, MUS81, PTMS, HBG1, BAHD1, AD000671.6, ZNF282, RHBDL3, DVL3, ST6GALNAC5, CNOT3, PEX14, TAF6L, CCDC106, RAB5C, NKAIN4, DTX4, USF2, XAB2, SAFB, BORCS6, IL32, CD2BP2,
MANEAL, IRF3, MEN1, MTA1, KLC2, PPP1R12C, SEPHS2, BLTP3A, MAZ, ZNF428, ACIN1, MTA2, GTF2H4, SEMA6C, TOP3B, RP1-273P12.1, EWSR1, WASH7P, STX5, SEMA5B, CICP16, SGTA, HIRA, DYRK1B, PLCG1,
DBP, MEPCE, UBA1, AC130360.8, CTAGE14P, ZBTB12, H1-10, YKT6, FOXP4, SCAND3, PYGO2, LRRTM1, KLHDC3, SH3BP5L, SENP3, CPSF7, FZR1, SMARCA4, TCF3, ARHGAP33, KCTD17, KHSRP, COL2A1, HIC2, MAGED4,
SRRT, SCRT1, NFKBIL1, GLYR1, SOX3, RAB11FIP3, RAB35, DDX23, APC2, IFT140, SYCE1L, TRAF4, WDR5, GET3, SCAF1, POLR2C, DLG4, STPG3, MYH10, HTATSF1P2, NOP2, SEPTIN9, GDF9, RNF167, WHRN,
BSG, CRMP1, PRKCSH, SGSM3, MGAT3, SART1, LIG1, USP35, PRRC2A, AC004386.4, BAX, CHTF8, FBRS, GNB1, PPP6R2, RAI1, ST8SIA2, SOX1, STARD3, PRR25, SZRD1, GTF2IP14, RAB11B, PAF1, ZFPM1,
ATG4B, MED25, CNNM3, GBX2, PACSIN1, TRIM28, NECTIN2, AGAP3, C12orf57, SBF1, TMED9, ABTB2, PPP6R1, ARVCF, SAMD1, SDR42E2, CARM1, AC069368.3, CRB2, RP11-364B14.3, KRT36, ATG4D, MACROD1, IGFBPL1, FMC1-LUC7L2
